Organism: Mus musculus
Source: Gene Ontology annotations
Aspect: biological process
Evidence codes: IMP mutant phenotype

Genes annotated directly (1):
- Znhit1 (zinc finger, HIT domain containing 1): involved in, IMP PMID:29138493

Further genes annotated to more specific terms (2):
Zbtb1, Nudt21

GO term: positive regulation of lymphoid progenitor cell differentiation
Any process that activates or increases the frequency, rate or extent of lymphoid progenitor cell differentiation.
Identifier: GO:1905458
Synonyms: up regulation of lymphoid progenitor cell differentiation; up-regulation of lymphoid progenitor cell differentiation; upregulation of lymphoid progenitor cell differentiation
Parent terms: is a positive regulation of hematopoietic progenitor cell differentiation; is a regulation of lymphoid progenitor cell differentiation
Regulates: positively regulates lymphoid progenitor cell differentiation
Child terms with annotated genes: positive regulation of pro-T cell differentiation (1); positive regulation of pro-B cell differentiation (1)
